Organism: Homo sapiens
Source: Harmonizome dataset WikiPathways Pathways 2024
Set type: pathway
Association: protein-pathway associations from curated pathways
Measurement: association by literature curation

Genes (89):
RFK KRAS CASP3 PLK1 BIRC2 PTPRCAP PYGL JUN RAC1 CASP7 CHUK AKT1 NFKBIE NOX1 MAPK8 TRAP1 TNFRSF1B MAP3K14 TAB3 NOXO1 GLUL TBK1 CUL1 CYBA REL
TRADD APAF1 TNFRSF1A KSR2 SOS1 SKP1 MAP2K6 TNF MAP3K7 IKBKB BTRC MAP3K5 NSMAF HSP90AA1 BAX MAP2K7 HRAS TNFAIP3 DIABLO MAPK9 MAP2K4 RFFL TRAF2 TAB1 PPP2CA
NFKB2 TRAF1 PRKCZ RIPK1 IKBKG NFKBIB CASP8 BIRC3 MAPK1 GRB2 MAP3K8 BID CREBBP RAF1 MAP3K3 NRAS MAP2K3 CDC37 CASP9 MADD PSMD2 NFKB1 MAPK3 BCL2L1 MAP4K2
FBXW11 TANK SMPD2 MAP3K1 OTUD7B TAB2 NFKBIA TXN KSR1 CSNK2A1 FADD CFLAR RIPK3 BAD

Gene set: TNF alpha signaling
Link: https://www.wikipathways.org/pathways/WP231.html
